Organism: Mus musculus
Source: Enrichr library MGI Mammalian Phenotype Level 4 2024
Set type: genes associated with a phenotype
Resource: http://www.informatics.jax.org/

Genes (34):
Akap10, Ank2, Atn1, Atp6v1d, Avpi1, Bach1, Bicdl1, C11ORF54, Cacna1d, Calhm6, Calm1, Chst5, Csnk1g2, Elmod1, Galk2, Gatm, Gbp2b, Hcn1, Hipk3, Ighmbp2, Lsm1, Mecp2, Ndufa8, Paox, Pigo,
Pla2g10, Psph, Rxfp2, Scarb2, Smo, Srsf11, Syn3, Tbx3, Tmtc3

Gene set: Increased Heart Rate Variability MP:0003928
